Kinase: MAP3K10 (mitogen-activated protein kinase kinase kinase 10)
Species: Homo sapiens
Database: KEA3, HIPPIE library
Content: binding partners from HIPPIE

Interacting proteins (28):
ABL2, CDC42, CEACAM1, CLTC, CNKSR1, CSN2, DLG4, DNM1, DNM1L, HGS, HPCA, HTT, KIF17, KIF3A, KIF3B, KIFAP3, MAP2K4, MAP3K10, MAPK1, MAPK14, MAPK8IP1, MAPK8IP2, MAPK9, NEUROD1, PHB1,
RAC1, RACGAP1, SH3RF1
